Organism: Rattus norvegicus
Source: miEAA, miRBase Seed family mature

microRNAs (1):
- rno-miR-452-5p

microRNA set: ACUGUUU
